Gene set: Gastroschisis
Species: Homo sapiens
Database: Enrichr library DisGeNET
Set type: genes associated with a disease
Resource: https://www.disgenet.org

Genes (14):
- AEBP1 (AE binding protein 1)
- AFP (alpha fetoprotein)
- F2 (coagulation factor II, thrombin)
- F5 (coagulation factor V)
- IGF1R (insulin like growth factor 1 receptor)
- KIT (KIT proto-oncogene, receptor tyrosine kinase)
- LRP1 (LDL receptor related protein 1)
- NOS2 (nitric oxide synthase 2)
- NOS3 (nitric oxide synthase 3)
- SF3B4 (splicing factor 3b subunit 4)
- SMN1 (survival of motor neuron 1, telomeric)
- SMN2 (survival of motor neuron 2, centromeric)
- TGFB3 (transforming growth factor beta 3)
- WNT3 (Wnt family member 3)
